# iron-sulfur cluster assembly (GO:0016226)

Organism: Caenorhabditis elegans
Source: WormEnrichr library GO Biological Process 2018
Set type: genes annotated to a Gene Ontology biological process

Genes (10):
- ciao-1 (putative cytosolic iron-sulfur protein assembly protein CIAO1 homolog)
- ciao-2B (MIP18 family protein F45G2.10)
- dnj-15 (J domain-containing protein)
- frh-1 (Frataxin, mitochondrial)
- lpd-8
- nubp-1 (Cytosolic Fe-S cluster assembly factor NUBP1 homolog)
- oxy-4 (putative cytosolic Fe-S cluster assembly factor oxy-4)
- T20B12.7 (Anamorsin homolog)
- Y39B6A.3 (Iron-sulfur cluster assembly 1 homolog, mitochondrial)
- Y54G11A.9 (Core domain-containing protein)
